Organism: Rattus norvegicus
Source: Alliance of Genome Resources disease annotations
Evidence codes: IEA electronic annotation

Associated genes (2):
- B2m (beta-2 microglobulin): marker via orthology, IEA based on B2M (Hsa)
- Muc1 (mucin 1, cell surface associated): marker via orthology, IEA based on MUC1 (Hsa)

Further genes annotated to more specific terms (3):
- Ace (angiotensin I converting enzyme)
- Ifnl1 (interferon, lambda 1)
- Tyrobp (transmembrane immune signaling adaptor Tyrobp)

Disease: measles
A viral infectious disease that results in infection located in skin, has material basis in Measles virus (Morbillivirus hominis), which is transmitted by contact with oronasal secretions, or semen of an infected person. The infection has symptom fever, has symptom cough, has symptom coryza, has symptom conjunctivitis, and has symptom maculopapular, erythematous rash.
Identifier: DOID:8622
Synonyms: morbilli; rubeola
Parent terms: is a Morbillivirus Infections
Child terms with annotated genes: subacute sclerosing panencephalitis (3)
